Transcription factor: Etv2 (ets variant 2)
Species: Mus musculus
Database: UniBind robust binding sites
Method: ChIP-seq peaks with a well-placed motif match, within 1000 bases of a transcription start site; from most of the collection's experiments

Genes with a site, most supported first (1162):
Arpc2, Fev, Trip12, Atg16l1, Hjurp, ENSMUSG00000101275, Dhx9, Cacybp, 4933417C20Rik, Klhl20, Usf1, Pigm, Gm38081, Cox20, ENSMUSG00000086350, Sde2, Tlr5, Gm38161, Gm32250, Myct1, Shprh, ENSMUSG00000019865, Vta1, Trmt11, Gcc2,
Septin10, Sowahc, Sbno2, Midn, Pwwp3a, 2310011J03Rik, Gm16104, Appl2, Gm37908, Gm17745, Gm48851, Thap2, Zfc3h1, Llph, Thoc5, Actr2, Ublcp1, Clint1, 2810021J22Rik, Grap, Adprm, Sco1, Med11, Slc25a11, Rnf167,
Pfn1, 9230020A06Rik, Tsr1, Pex12, Nme1, Nme1-nme2, Rpl27, ENSMUSG00000065944, 4930417O22Rik, Itga2b, Arhgap27, ENSMUSG00000085733, Wnt3, Psmd12, Rab10os, Cenpo, Ptrhd1, Adam17, Gm49586, Eapp, ENSMUSG00000096349, Psma6, Rhoj, Atp6v1d, Eif2s1,
Tmem229b, S2bpcox16, Synj2bp, Gm17191, ENSMUSG00000091947, Gpatch2l, Sptlc2, ENSMUSG00000097476, C230035I16Rik, ENSMUSG00000100022, Riok1, Cage1, Pak1ip1, A730081D07Rik, Ddx46, Qng1, Isca1, ENSMUSG00000089875, Ctla2b, Gm49392, Gm47602, Cdk20, ENSMUSG00000113696, Exoc3, Cdk7,
4833420G17Rik, Eaf1, Mettl6, Mapk1ip1l, ENSMUSG00000114977, Ap5m1, Exoc5, Rnase4, Ang, Dad1, Abhd4, Ska3, Mrpl57, Ccar2, 9930012K11Rik, Fhip2b, Tm9sf2, ENSMUSG00000085615, Card6, Rpl37, Zfp622, Ndufb9, Tatdn1, Zfp623, Scrib,
Commd5, Sco2, ENSMUSG00000118456, Prkag1, Lpp, Pigx, Cep19, ENSMUSG00000087066, Ifnar1, ENSMUSG00000085705, Wdr27, 1600012H06Rik, Uqcc4, Gm26885, Gm36199, Daxx, BC051226, Atp6v1g2, Nfkbil1, Zfp57, Pex6, Tbc1d5, Myl12a, Gm49909, Rasgrp3,
Prepl, Camkmt, Ppp1r21, Gm34804, Ercc3, ENSMUSG00000089529, Arap3, Grpel2, 1500015A07Rik, Fbxo38, Spink10, Zfp407, Sipa1, Fen1, Tmem258, Shoc2, Bbip1, Grk5, Egfl7, Dync2i2, Fubp3, Fbxw2, Ift70a2, Dgkz, Rad51,
Gabpb1, ENSMUSG00000098024, Usp8, Snrpb, Idh3b, Itpa, Mcm8, Trmt6, Cd93, Fkbp1a, ENSMUSG00000087433, Cnbd2, Scand1, Tgif2, 5730471H19Rik, Ywhab, Stk4, Sys1, Gm14302, Gm20458, Slc9a8, Zfp64, Dnajc5, Pex2, Ythdf3,
Pik3ca, Serp1, Eif2a, ENSMUSG00000106553, Ppid, Tmem154, Khdc4, Gm43714, Rab13, Rps27, Txnip, ENSMUSG00000065788, Trmt10a, Mttp, Stpg2, Lyrm2, Nfx1, Clta, Exosc3, Trmo, Tex10, Rgs3, Rps6, Kti12, Tie1,
Ebna1bp2, Cfap57, AU040320, Ncdn, Taf12, Gale, Atp13a2, Pramel12, Vamp3, Orc5, 6030443J06Rik, Ube3c, Gm43852, Sh3tc1, Exoc1, Rchy1, Thap6, Uso1, Lhfpl7, Sart3, Iscu, Git2, Prkab1, P2rx4, Sfswap,
ENSMUSG00000104873, Bcl7b, Zfp113, Ap4m1, Mcm7, Rac1, Pomp, ENSMUSG00000097321, Tmem209, Ssmem1, Ssbp1, Mogs, Dguok, ENSMUSG00000100219, Tada3, Arpc4, Gm5112, Cops7a, Zfp384, Zfp865, Epn1, Zfp787, Gm45841, Zbtb45, Sympk,
Foxa3, Rps19, Bax, Rasip1, Gm44688, Gm36633, 1700011C11Rik, Gm44686, Kcne3, Gm34821, Zfp143, ENSMUSG00000073867, Gprc5b, Bola2, Slx1b, Zfp688, Zfp668, Zfp646, Wdr11, Ifitm2, Gm45717, Cracr2b, Gm7461, Gm6410, Tusc3,
Ssbp4, Gm45546, Lsm4, Use1, Jak3, Fam32a, F2rl3, Exoc3l, Cog8, Nip7, Ddx19b, Mon1b, Dynlrb2, Gm45805, Med17, Zfp558, Fdx2, Gm49373, Gm16096, Mpzl3, Gm48840, Pih1d2, Nkapd1, Dpp8, Ctsh,
ENSMUSG00000056418, Aste1, Nek11, Parp3, Rrp9, Hyal2, Tgfbr2, Zfp445, Snhg6, Prex2, Ptpn18, ENSMUSG00000100280, Sema4c, 1700066B17Rik, Tpp2, Sf3b1, Wdr12, Glb1l, Stk16, Chpf, Tmem198, Stk11ip, Mff, ENSMUSG00000097564, Fbxo36,
Ube2f, Asb1, Dtymk, Gin1, Ppip5k2, Cdh20, Ddx18, ENSMUSG00000101535, F730311O21Rik, Mdm4, Gm29257, Ppp1r15b, Gm26616, Snrpe, Lax1, ENSMUSG00000096712, Smg7, Creg1, Ncstn, Copa, ENSMUSG00000104351, Sdccag8, Cep170, Acbd3, Wdr26,
Srp9, Taf1a, Gm37800, Spata17, Gpatch2, Gm37896, ENSMUSG00000097416, Mthfd1l, Tbpl1, LOC139637970, Cenpw, ENSMUSG00000097742, Zbtb24, Atg5, Slc25a16, ENSMUSG00000088674, Gm31763, Snrpd3, Gucd1, Pofut2, Gm10941, Slx9, Cdc34, Ptbp1, E130317F20Rik,
Rexo1, Adat3, Scamp4, Csnk1g2, Sppl2b, Dapk3, ENSMUSG00000053603, ENSMUSG00000090230, Dohh, Sirt6, AU041133, Prdm4, Hsp90b1, Ttc41, ENSMUSG00000092686, Gm34574, Dusp6, Gm36283, Gm19005, Nup107, Naca, Nabp2, Myl6b, Zc3h10, Pym1,
Ap1b1, Dbnl, Ykt6, Nudcd3, A730071L15Rik, Tbrg4, Plek, Cnrip1, Prorsd1, ENSMUSG00000085165, Fbxw11, Rars1, Ttc1, Trim41, Gm12195, Gm12660, Rmnd5b, Sec24a, Rapgef6, Tnip1, Trim11, 2310058D17Rik, Arf1, Rai1, ENSMUSG00000098349,
Ndel1, Borcs6, ENSMUSG00000072809, Trp53, Eif4a1, Slc35g3, Zfp3, Txndc17, 4933427D14Rik, Gm57849, Mnt, Mir132, Mir212, 1700016P03Rik, Ovca2, Vps53, Nsrp1, Mir423, Rab11fip4os1, Cdk5rap3, D030028A08Rik, Sp2, Tbkbp1, Kpnb1, Odad4,
Ghdc, Nbr1, Dusp3, Cfap97d1, Plekhm1, Cyb561, Icam2, Polg2, Prkar1a, Fam20a, Fdxr, Armc7, Tmem94, Tmc6, Tmc8, Eif4a3, Endov, A930037H05Rik, Oxld1, Ccdc137, Mrpl12, P4hb, Ldah, Gm35208, Rpl21-ps2,
Rps7, Trappc12, Cbll1, Atxn7l1, Trappc6b, Mgat2, Rpl36al, Exd2, Psen1, Lyset, Moap1, Tasor2, Wdr37, Gm48374, Tbce, Zscan12, Pgbd1, ENSMUSG00000085788, ENSMUSG00000114800, Txndc5, ENSMUSG00000114638, Ippk, Secisbp2, Faf2, Rab24,
Lman2, Tut7, ENSMUSG00000114354, Med10, Arb2a, Zcchc9, Serinc5, Btf3, Gm9828, Srek1, Lrrc70, ENSMUSG00000114307, Gm38397, Gm47743, Rpl15, Nkiras1, Saysd1, Sec24c, Selenok, Nek4, Dph3, Oxnad1, Timm23, Parg, Mrpl52,
Rnaseh2b, Wdfy2, Mir8098, Bnip3l, ENSMUSG00000114446, Cog3, ENSMUSG00000088971, Ubac2, ENSMUSG00000102112, Brix1, Rad1, Drosha, 6030458C11Rik, ENSMUSG00000097452, ENSMUSG00000115204, Azin1, Gm49077, Slc25a32, Dcaf13, Utp23, ENSMUSG00000099958, Zfp707, ENSMUSG00000116120, Slc39a4, Zfp7,
Gm49527, Nol12, Tomm22, A430088P11Rik, Zc3h7b, Aco2, Phf5a, Cyb5r3, Gm49463, Ttll1, Mcat, Creld2, Alg12, Plxnb2, Redic1, ENSMUSG00000087397, Pfkm, Senp1, ENSMUSG00000097150, Tuba1a, Gm49450, Mcrs1, 1700120C14Rik, Slc61a1, Gm37322,
ENSMUSG00000085048, Carhsp1, Rrn3, Gm49528, Top3b, Thap7, Gm49785, Cldn5, Klhl6, Polr2h, C730014E05Rik, Lsg1, Gm49757, Gm49756, Ncbp2, Ncbp2as2, Cox17, ENSMUSG00000095464, Arhgap31, Naa50, Atp6v1a, Trmt10c, Arl6, 4930547E14Rik, Arl13b,
4930453N24Rik, Ltn1, Cct8, B130034C11Rik, Setd4, Vps26c, Psmg1, Rsph3a, Gm1604a, Mrpl18, Tcp1, Fam120b, Pdcd2, Kctd5, Rnps1, D330041H03Rik, Stub1, Ergic1, Atp6v0e, Zbtb9, Gm50253, Rpl10a, Gm49889, B3galt4, Gpsm3,
Lsm2, ENSMUSG00000073415, Ddx39b, Gm22589, Mrps18b, Ppp1r10, Abcf1, Ppp1r11, Mrps18a, Polr1c, Yipf3, Abcc10, Cnpy3, Nfya, Oard1, Sema6b, Fem1a, Micos13, Rpl36, Myl12b, Birc6, Cebpz, Ndufaf7, ENSMUSG00000117442, Pigf,
Cript, Ino80c, Stard4, Ankhd1, Taf7, Diaph1, Dele1, 1700086O06Rik, Pcdh12, Srfbp1, AC163347.1, C330018D20Rik, Rps14, Hmgxb3, Prdx1-ps, Ptpn2, Rnmt, Mims1, Tcirg1, Sf3b2, Gm50203, Sart1, ENSMUSG00000117959, Kat5, Atg2a,
Tmem179b, Hnrnpul2, Ttc9c, B3gat3, Fth1, Prpf19, Patl1, Gm45116, D030056L22Rik, Pum3, Hhex, Noc3l, Lcor, Cutc, Cox15, ENSMUSG00000117848, Pdcd11, Atp5mk, Sfr1, ENSMUSG00000097636, Cdnf, Msantd7, Hspa14, Abi1, Acbd5,
Spopl, Tor4a, Nelfb, Ndor1, Tmem203, Tmem250, Wdr5, Ddx31, Gtf3c4, Ttf1, Urm1, Lrrc8a, ENSMUSG00000100747, Sh3glb2, Tor1a, Gpr107, D330023K18Rik, Rab14, Orc4, Mbd5, Stam2, Tank, Gm13565, Itprid2, Dnajc10,
Zc3h15, Smtnl1, Kbtbd4, Ndufs3, Slc39a13, Arhgap1, Zfp408, Slc35c1, ENSMUSG00000085976, Gm13802, Accs, Alkbh3, Ttc17, 2810002D19Rik, Lmo2, Emc7, Gm28042, ENSMUSG00000087458, Jmjd7, Spg11, Morrbid, Chchd5, Mrps26, 4930473A02Rik, Tmem230,
ENSMUSG00000085709, Fam110a, Bcl2l1, Tm9sf4, Trpc4ap, Zhx3, Gm11454, Ttpal, Cd40, Slc35h1, Prex1, Rnf114, Spata2, Ptpn1, Mocs3, Dpm1, ENSMUSG00000093752, Aurka, Cstf1, Cass4, Arfgap1, Fndc11, Zgpat, Arfrp1, Rpl22l1,
ENSMUSG00000103827, Elf2, 4930577N17Rik, Dhx36, Tmem131l, Rps3a1, Gm37933, Mrpl24, Dpm3, Zbtb7b, Tpm3, S100a16, Zfp687, ENSMUSG00000085956, Lysmd1, Scnm1, Gabpb2, Gm16740, Zfp697, Slc22a15, Gm15471, Prpf38b, Rnpc3, Dbt, Gar1,
Rpl34, Gm42997, Rpf1, Prkacb, Lrriq3, Fpgt, Plekhf2, Rmdn1, Tstd3, Mms22l, Bag1, Chmp5, Nol6, Tln1, Creb3, Tbc1d2, Slc31a2, Akna, Rraga, Caap1, Plaa, Tek, Itgb3bp, Jak1, Leprot,
Pde4b, Cpt2, Mob3c, Lrrc41, Uqcrh, Gm12951, Smap2, Cap1, ENSMUSG00000084757, Rbbp4, Zbtb8os, Tmem234, Eif3i, Trnau1ap, Med18, Lypla2, ENSMUSG00000059291, ENSMUSG00000101493, Mul1, Micos10, Necap2, ENSMUSG00000085395, Ube4b, Tprg1l, Tnfrsf14,
Rer1, Morn1, Ssu72, Aurkaip1, Ints11, Cptp, Ube2j2, Gm29254, Rsbn1l, A630072M18Rik, ENSMUSG00000105999, Tyms, Ost4, Zfp512, ENSMUSG00000106950, Rnf4, Zbtb49, Lyar, ENSMUSG00000105224, Dhx15, 9230114K14Rik, Srd5a3, Utp3, Mob1b, Mrpl1,
Sec31a, Gm43592, Ep400, Gm15559, Tfip11, ENSMUSG00000104705, Gm42797, ENSMUSG00000086302, Mlec, Gm13829, Cox6a1, ENSMUSG00000107288, Gm13842, C330018A13Rik, Rpl6, Gm26205, Sh2b3, Arpc3, Kdm2b, A930024E05Rik, Arl6ip4, ENSMUSG00000088123, Gtf2ird2, ENSMUSG00000106913, Ephb4,
Pop7, 9130604C24Rik, Ppp1r35, Trappc14, 6330418K02Rik, Lfng, Gm43703, Wipi2, Actb, Zdhhc4, ENSMUSG00000089889, Tecpr1, Gm43267, Pdap1, Bud31, D5Ertd605e, Uspl1, Mm2pr, Hsph1, N4bp2l2, Pot1a, Garin1b, Tnpo3, Zc3hav1, Gm44731,
Sspo, Mmrn1, Mad2l1, Gm43906, 0610030E20Rik, Ino80b, Spr, Tprkb, Nat8f1, Isy1, Rab7, Sec61a1, Gm44430, ENSMUSG00000044574, Thumpd3, Gm43868, Setd5, Gt(ROSA)26Sor, Kdm5a, M6pr, Phb2, Emg1, Grcc10, Rnu7, Ing4,
Gm44597, Tnfrsf1a, Etv6, Apold1, Ddx47, Arhgdib, Caprin2, Resf1, Hspbp1, Gm36371, Zfp110, Ccdc9, Gm44659, Zfp93, Catsperg1, Zfp420, Zfp568, Etv2, Uba2, Zfp175, Gm44818, 2310002F09Rik, 1700028J19Rik, 2410002F23Rik, Gm28496,
Nr1h2, Akt1s1, Mir707, Pnkp, Med25, Ap2a1, Nosip, Prrg2, Gtf2h1, Hps5, Spty2d1, Gm32031, Ngrn, Rps17, 2900076A07Rik, Tm6sf1, Gm45014, Il16, Gm44860, Picalm, 2310010J17Rik, Tmem126a, Gm44907, Uvrag, Gm45185,
Rps3, Snord15a, Arrb1, Ppme1, C2cd3, Gm44545, P2ry2, Anapc15, Lamtor1, Tomt, Xntrpc, Rnf121, Xndc1, Rpl27a, Snora3, Tmem9b, 4930431P19Rik, Itpripl2, Dctn5, Palb2, Tufm, Ypel3, ENSMUSG00000055323, Ppp4c, Rnf40,
Cfap119, Tial1, Gm32816, Sec23ip, Gm44672, Sirt3, Psmd13, Pidd1, Tnnt3, Tssc4, Mrgpre, Cttn, Gm14376, Ccl25, Elavl1, Lig4, Cul4a, Pcid2, Champ1, Adam3, Erlin2, Tlr3, Gm45542, Zfp868, Atp13a1,
Zfp866, Gmip, Ndufa13, Tssk6, Pik3r2, ENSMUSG00000100691, Ccdc124, Ap1m1, Tmem38a, Smim7, Gm45602, Noazfp, Lyl1, Rnaseh2a, Junb, Lonp2, Chd9, Dok4, ENSMUSG00000109997, Ciao2b, E2f4, Tmem208, Fbxl9, Vps4a, Gm16208,
Psmd7, Ap1g1, Cog4, Sf3b3, Exosc6, Gabarapl2, Zc3h18, Cdt1, Arv1, Ttc13, Fsaf1, Gnpat, Tsnax, Gm26397, Tomm20, Rbm34, Mtmr2, Zfp317, Fbxl12os, Gm48069, Fbxl12, Dnmt1, Srpra, Foxred1, Msantd2,
Esam, Zfp202, ENSMUSG00000111283, Gm47204, Arcn1, Usp28, Fbxo22, Hmg20a, Peak1, Imp3, Clk3, Bbs4, Lrrc49, Gm48855, Csnk1g1, Trip4, Gm47818, Cdc50a, 4930429F24Rik, Cep63, Anapc13, Gm17041, ENSMUSG00000102324, Gm20661, Impdh2,
Arih2, Slc25a20, Cnot10, ENSMUSG00000111398, Slc25a38, Rpsa, 1700020M21Rik, Ulk4, ENSMUSG00000110863, Zfp105, Lztfl1, Ppp2r3d
